Set: Exc L3 LAMP5 CARM1P1 - Brain
Species: Homo sapiens
Database: Enrichr library HuBMAP ASCTplusB augmented 2022
Set type: marker genes of a cell type
Resource: https://hubmapconsortium.github.io/ccf-asct-reporter/

Genes (103):
FRRS1L, MTRFR, GABRB3, AK9, SEPTIN7P2, FNDC9, ZNF675, ZNF383, SV2B, PGBD2, SCN3B, CA5B, SVOP, ORC4, ZNF37BP, DDHD1, PCSK2, SGSM1, SHPRH, AMER3, SYNPR, ATP9B, RP11-111M22.2, DNTTIP2, RAB3C,
CACNA1B, ZNF445, OLFM3, ZNF470, CCDC125, ZNF605, ZFP14, BCLAF3, MYT1L, STXBP5L, ZNF814, DDX25, WHAMMP2, ZNF44, TBC1D32, ZSCAN30, FTO, GPR12, ZNF519, SYT2, NRXN1, INTU, ZNF562, ASTN2, ZNF773,
ZNF487, POLR1HASP, HCN1, OPHN1, FAM221A, SYP, SV2C, RALYL, ATP6AP1L, FAM135B, PAK5, PTPN5, STK33, ACSL6, ZNF19, TCEANC, CCDC30, ZNF568, UNC13A, RUNDC3A, KPNA5, TCTN1, RBFOX1, SRD5A1, CCDC90B,
ZNF549, GABRG2, VWC2, EPB41L4A, KCNC1, ZNF585A, CLVS1, PRMT8, GRM4, PACRGL, ZNF713, N4BP2L2, L2HGDH, ASB3, ZDHHC15, ZNF793, TPM3P9, CHGB, UNC79, DRC8, ZNF774, ATP8A2, RP11-33B1.1, ODF2L, SYT4,
CALN1, MYORG, ST8SIA3
